Organism: Mus musculus
Source: singleCellBase
Tissue: Lymph node

Markers, PMID 32424359 (8):
Top2a, Ndc80, Cdca5, Nusap1, Prc1, Smc4, Kif11, Aurkb

Cell type: Dark zone proliferating1, Lymph node
Papers: Remodeling of light and dark zone follicular dendritic cells governs germinal center responses
